Set: hsa-miR-4799-3p
Species: Homo sapiens
Database: Harmonizome dataset TargetScan Predicted Conserved microRNA Targets
Link: http://www.targetscan.org/cgi-bin/targetscan/vert_70/targetscan.cgi?mirg=hsa-miR-4799-3p
Set type: microRNA
Association: target gene-microRNA associations predicted using conserved miRNA seed sequences
Measurement: association by computational motif search

Genes (320):
KRT32, CMTM8, JMJD1C, ELAVL3, USP16, YWHAH, NBEA, PLPPR1, COL13A1, BTBD1, MRGBP, GTF2E1, WASL, SNX9, GTSF1, DLEU7, NKAIN2, OSBPL9, STIMATE-MUSTN1, MUSTN1, PDE6A, IGSF1, ERMP1, SSBP3, PDE1B,
GPAT3, PTP4A1, LIN28A, ACKR3, SIPA1L2, CDX2, DPY19L1, TMOD3, C6orf120, CDC26, DCDC1, ADAMTS6, PDE4DIP, SUV39H1, IFRD1, SLC6A2, PLPP3, AMPH, ANKS4B, RASD2, TIMP3, TRIL, HDGFL3, RIMS1, BRWD3,
NPY4R, LEF1, SOX5, CDC42EP4, CDC42SE2, PTPRE, TEF, REST, UBP1, BLTP3A, MARCHF9, RPS6KA3, ESR1, PATZ1, SMG6, ZC3H6, IFT70A, RALGPS2, EIF4G3, SLMAP, GCM1, COPS2, ZFC3H1, LRRC58, CHST15,
H3-3A, KLHL2, IFNAR1, UBE2G1, IGF2BP2, SOX4, GCC2, RAB6B, SND1, TMEM263, BNC2, TGFBR3, ACVR1, BTBD7, SLC2A13, BLOC1S6, EIF2S1, UBQLN2, HYCC2, PABPC1, BCORL1, BSN, IRAK2, STIM1, ANKRD6,
FEM1C, TMEM95, NDRG3, SNRPD3, TMEM178B, ABCE1, CCDC25, YY1, TRIM46, ARHGAP18, NEK4, ELMO2, ALDH1A2, CDH11, TMEM63C, PLD5, EML5, PFKFB3, MLLT11, RNMT, SMAD9, FOXJ3, ASAP2, AWAT2, DOK1,
WDR72, SPTLC2, PIK3R1, PTPRG, MEIS1, RDH11, XDH, CDK12, SETBP1, NUDT11, RER1, SNX13, BAGE3, ERP44, BTRC, STX12, BAGE2, ABCG4, GID4, SAMD12, PPP4R3A, FAM133B, DCUN1D3, SDK2, GZF1,
EPHA4, RWDD2B, DHRS4L2, ATP2B1, TBP, PRKAA1, ZNRF2, SENP3, E2F3, ATP2B3, NF1, COBLL1, PCYT1B, ASIC2, CCP110, SDHC, PDE7A, ATG14, WNK1, LMNB2, DESI2, PCM1, TMED10, GSK3B, KPLCE,
BAGE4, CDC27, BAGE5, CHD7, ZNF704, HP1BP3, TGFB2, RPP14, MBD2, TPD52, FRMPD4, ATOSB, BACH2, DAZAP2, ORMDL3, XKR6, ARID1A, HAPSTR1, PPFIBP1, CDCA5, PRICKLE2, ZBTB44, TMEM260, PXN, WWC2,
CLYBL, AGGF1, SPTY2D1, ACP3, TAOK1, STK4, PHACTR2, TCF12, MYH10, MSRB3, RGS6, GPC6, CSNK1G1, MIDEAS, KDM7A, REPS2, PTCH1, USP47, SNTB2, GFAP, ENAH, SENP1, PAG1, SLC7A2, KLF3,
RND2, CCNI2, ZCCHC17, COLGALT1, AEBP2, TENT4A, ANKH, TCF20, NAA50, SOS1, RASSF8, SS18L1, NPTXR, ITGA5, CRTAP, CREBRF, ATP1B2, USP7, MXD4, CFL1, STX6, ZNFX1, WAPL, SLC10A2, RAP2B,
TBC1D30, PYGO2, MAP2, CCDC71L, KCNQ4, ZDHHC23, PTGER3, SH3RF3, ANKRD13B, LUC7L3, NDST1, RALGPS1, NFIA, PCLO, SOX11, PPM1F, NXPE3, LONRF2, PRR14L, KCNK10, FBXO33, ACVR2B, TLCD5, STK40, EDNRB,
CCDC120, SGSM1, WDTC1, ERC2, ZBTB18, HNRNPA3, WBP1L, CADM4, RUNX1T1, ST8SIA3, AP3S2, FLT1, ARPIN-AP3S2, C1orf21, DHCR24, SIGLEC1, MEF2C, FZD4, PLEKHM3, APOOL, ST6GAL2, RRP15, NNAT, SETD1B, GPX8,
DLG2, LPP, N4BP3, ALPK3, PLXNA4, AAK1, HIF1AN, GRIN3A, KLF13, SPRY3, VAMP4, SSR1, THEM4, SESTD1, SBK1, ZNF512B, GAS7, ZFP91, SH3PXD2A, SOX12
